16505370
Homo sapiens, miEAA, miRBase Pubmed precursor

microRNAs (125):
- hsa-mir-33b
- hsa-mir-411
- hsa-mir-421
- hsa-mir-449b
- hsa-mir-548a-1
- hsa-mir-548a-2
- hsa-mir-548a-3
- hsa-mir-548b
- hsa-mir-548c
- hsa-mir-548d-1
- hsa-mir-548d-2
- hsa-mir-549a
- hsa-mir-550a-1
- hsa-mir-550a-2
- hsa-mir-551a
- hsa-mir-551b
- hsa-mir-552
- hsa-mir-553
- hsa-mir-554
- hsa-mir-555
- hsa-mir-556
- hsa-mir-557
- hsa-mir-558
- hsa-mir-559
- hsa-mir-561
- hsa-mir-562
- hsa-mir-563
- hsa-mir-564
- hsa-mir-567
- hsa-mir-568
- hsa-mir-569
- hsa-mir-570
- hsa-mir-571
- hsa-mir-572
- hsa-mir-573
- hsa-mir-574
- hsa-mir-575
- hsa-mir-576
- hsa-mir-577
- hsa-mir-578
- hsa-mir-579
- hsa-mir-580
- hsa-mir-581
- hsa-mir-582
- hsa-mir-583
- hsa-mir-584
- hsa-mir-585
- hsa-mir-586
- hsa-mir-587
- hsa-mir-588
- hsa-mir-589
- hsa-mir-590
- hsa-mir-591
- hsa-mir-592
- hsa-mir-593
- hsa-mir-595
- hsa-mir-596
- hsa-mir-597
- hsa-mir-598
- hsa-mir-599
- hsa-mir-600
- hsa-mir-601
- hsa-mir-602
- hsa-mir-603
- hsa-mir-604
- hsa-mir-605
- hsa-mir-606
- hsa-mir-607
- hsa-mir-608
- hsa-mir-609
- hsa-mir-610
- hsa-mir-611
- hsa-mir-612
- hsa-mir-613
- hsa-mir-614
- hsa-mir-615
- hsa-mir-616
- hsa-mir-617
- hsa-mir-618
- hsa-mir-619
- hsa-mir-620
- hsa-mir-621
- hsa-mir-622
- hsa-mir-623
- hsa-mir-624
- hsa-mir-625
- hsa-mir-626
- hsa-mir-627
- hsa-mir-628
- hsa-mir-629
- hsa-mir-630
- hsa-mir-631
- hsa-mir-632
- hsa-mir-633
- hsa-mir-634
- hsa-mir-635
- hsa-mir-636
- hsa-mir-637
- hsa-mir-638
- hsa-mir-639
- hsa-mir-640
- hsa-mir-641
- hsa-mir-642a
- hsa-mir-643
- hsa-mir-644a
- hsa-mir-645
- hsa-mir-646
- hsa-mir-647
- hsa-mir-648
- hsa-mir-649
- hsa-mir-650
- hsa-mir-651
- hsa-mir-652
- hsa-mir-653
- hsa-mir-654
- hsa-mir-655
- hsa-mir-656
- hsa-mir-657
- hsa-mir-658
- hsa-mir-659
- hsa-mir-660
- hsa-mir-661
- hsa-mir-662
- hsa-mir-663a
- hsa-mir-92b
